Transcription factor: TBX2 (T-box transcription factor 2)
Species: Homo sapiens
Database: ChEA3 tissue library, skin
Content: genes co-expressed with the factor in samples of this tissue

Co-expressed genes (300):
ST3GAL4, MMP17, UAP1L1, CLEC11A, PLOD3, MSC, NAGLU, AMDHD2, CYGB, GYPC, HMG20B, TNFRSF14, LZTS2, DPP7, TMCC2, PPP1R37, WDR81, SOX10, MLPH, MFSD12, SLC4A2, CLCN7, EVA1B, CITED1, MICAL1,
SFTPC, TMEM240, NHLRC4, PPP1R12C, AHRR, CABLES1, TSPAN4, ANXA6, ABCD1, ATP10A, APBB1, CTSF, VAT1, MXD4, HPCAL1, GPAT4, SNX8, AP5Z1, MAP3K11, FBXW5, PCDHGC3, BAHCC1, FLOT1, GLMP, DAAM2,
PKN1, SYDE1, VPS18, HEXA, ARPC1B, CYB561A3, PLEKHM2, RASA3, C1orf216, CD81, GPSM1, MGAT1, BRI3, AKT1, PGAP6, TSC22D4, KANK2, TBC1D16, LRP3, LZTS1, SCARF2, EGLN2, TEKTIP1, MYO9B, EMC10,
PIP5K1C, TRIOBP, PCDHGA12, PLEKHO2, CYP27A1, CENPB, HRH2, CRTAP, RAB32, TMEM121, ATP8B2, ARHGEF40, MAP3K12, AEBP1, DIRAS1, USP35, INF2, SIPA1, MTMR9LP, PLEKHA4, PEPD, ADCY6, TTYH3, NFATC4, SSTR4,
TNFSF12, CTSA, CORO7, C19orf12, KCNAB2, SLC38A10, IFFO1, PHC2, C1QTNF5, CHPF2, RAB3IL1, SEPTIN9, SDF4, CUEDC1, PLEKHO1, ZBTB47, CORO1B, RPP25, RENBP, HIC1, PHF1, BMF, CYBA, PNMA6A, RPS6KA2,
GMPR, TRPV2, TAMALIN, TTYH2, LAMB2, PBXIP1, SLC39A13, ACADS, EMP3, CC2D1B, MTSS2, ABR, IL17D, RTN2, MVP, MGRN1, CRTC1, SHISA4, CDIPT, EMILIN1, TCF25, DMPK, ZFYVE27, DAPK3, RAI1,
FKBP10, HPS1, CTSZ, USF2, CAVIN3, ARHGEF25, CTSD, CCDC106, GNPTG, PSD2, CTDSP1, OGFR, FAM167B, ATP6V0CP3, MAP2K2, FAM53B, SHFL, TPCN2, PPP1R9B, QPRT, DIP2C, FOXD3, SORBS3, RAB11FIP3, OSBPL5,
GHDC, PARP10, ITPKB, PNMA8B, VEGFB, NCKAP5L, SSBP4, GRINA, AP5B1, TGFB1I1, SMPD1, TAOK2, MLANA, LMF2, UBXN6, CNTNAP1, TRIM3, CD276, MBD3, NUCB1, RIN3, TP53I13, CTD-2228K2.1, PLXND1, UNC93B1,
EFEMP2, RTL8C, SLC27A1, ENG, GSDMD, RHBDF1, VSTM2B, LMNA, SCYL1, ZCCHC24, SNPH, THRA, GPR143, INPPL1, HS1BP3, MMP14, ZNF358, SLC12A7, CCL3, PAX3, TRIM63, MCRIP1, PARVB, ABTB1, TBC1D7,
CERCAM, CLIP2, DIPK1C, CD151, MEGF8, C8G, LGALS3BP, PELI3, MIMS2, SEMA4C, TPGS1, OAF, EVC, BCAR1, HDAC5, CPXM2, MED15, P3H3, SFXN3, CCN3, CYB5R3, SLC23A2, RAB5C, SQSTM1, VASN,
PIK3CD, C1QTNF1, ABHD12, HACL2, TMEM140, MRPL44, CCDC188, KLHL22, MRC2, NR1H2, AGPAT2, SLC1A4, HMGXB3, RNPEPL1, FLYWCH1, MCOLN1, PNPLA6, POFUT2, IQCE, MEIS3, PLOD1, LY6E, IGFBP4, MAP3K3, GPAA1,
CD63, CAPN5, CBX3P7, SLC16A3, ARHGDIA, TYR, EPHX1, CD248, CRYL1, OCA2, PIR, B3GAT3, HABP4, CCDC154, TRNP1, CAPN3, CEMP1, MAD1L1, TCIRG1, GNA11, MRGPRF, TECPR1, MGAT4B, NACC2, NCDN
